Disease: Angelman syndrome
Species: Mus musculus
Database: Rat Genome Database disease ontology annotations
Description: A syndrome that is characterized by delayed development, intellectual disability, severe speech impairment, and problems with movement and balance.
Identifier: DOID:1932
Synonyms: AS; happy puppet syndrome; puppet children; puppetlike syndrome; UBE3A-RELATED CONDITION
Parent terms: is a chromosomal disease; is a syndrome; is a movement disease; is a Multiple Abnormalities
Evidence codes: IAGP association of genotype and phenotype; IDA direct assay; IMP mutant phenotype; ISO sequence orthology

Genes annotated directly (7):
- Cdkl5 (cyclin dependent kinase like 5): ISO from CTD PMID:19241098
- Gabrb3 (GABRB3, gamma-aminobutyric acid type A receptor subunit beta 3): ISO from CTD PMID:15878204
- Gabrg3 (gamma-aminobutyric acid type A receptor, subunit gamma 3): ISO from ClinVar PMID:25741868
- Mecp2 (methyl CpG binding protein 2): ISO from ClinVar PMID:11283202
- Rnf4 (ring finger protein 4): ISO PMID:15014980
- Snrpn (small nuclear ribonucleoprotein N): IAGP from MouseDO
- Ube3a (ubiquitin protein ligase E3A): IAGP from MouseDO; ISO from OMIM; ISO PMID:10424818; 4 more | treatment, IDA PMID:25470045; IMP PMID:25866966
